# cholecystokinin receptor activity

Organism: Sus scrofa
Source: Gene Ontology annotations
Aspect: molecular function
Evidence codes: IBA biological aspect of ancestor; IEA electronic annotation

Combining with cholecystokinin and transmitting the signal across the membrane by activating an associated G-protein to initiate a change in cell activity. Cholecystokinin can act as a neuropeptide or as a gastrointestinal hormone.

Genes annotated directly (1):
- CCKAR (cholecystokinin A receptor): enables, IEA; IBA

Identifier: GO:0004951
Synonyms: CCK receptor activity
Parent terms: is a G protein-coupled peptide receptor activity
